Disease: Limb hypertonia
Species: Homo sapiens
Database: DisGeNET, all sources
UMLS: C1838391
Class: Finding

Score 0.1 to 0.3 (77):
AARS1, ADCY5, ATP6V1A, CACNA1A, CACNA1B, CLCNKB, CLTC, DDC, DHPS, DNM1, DYNC1H1, EEF1A2, FGF12, GABRB2, GABRG2, GCH1, GNB1, GRIN2D, KCNA2, KCNB1, KCNQ2, NDUFA9, NTRK2, PCCA, PCCB,
PPP3CA, PRPS1, SCN3A, SCN8A, SLC1A2, SLC6A3, SPR, STXBP1, YWHAG, BRPF1, AP3B2, SYNGAP1, SYNJ1, USP8, PLAA, WARS2, SLC30A9, EBP, TBR1, POLR3A, ERLIN2, CNKSR2, TRAK1, EMC1, RHOBTB2,
NCAPD3, SZT2, COG4, PARS2, NECAP1, CYFIP2, PIGP, ACTL6B, WWOX, FRMD4A, KLHL7, KIDINS220, WDR48, SLC25A19, ARV1, UBA5, DHDDS, TARS2, TSEN2, NUS1, AFG2A, ASXL1, SLC13A5, ARSI, HCN1,
ALG11, NPHP3-ACAD11
